Organism: Schizosaccharomyces pombe
Source: Gene Ontology annotations
Aspect: cellular component
Evidence codes: IBA biological aspect of ancestor; IEA electronic annotation; IPI physical interaction

Genes annotated directly (6):
- pap1 (DNA-binding transcription factor, oxidative stress-responsive Pap1/Caf3): part of, IPI with prr1 (existence overlaps cellular response to oxidative stress) PMID:22344694; IBA
- cdc10 (DNA-binding transcription factor, MBF transcription factor complex subunit Cdc10): part of, IEA
- mat1-Mc (M-specific transcription factor Mc): part of, IPI with ste11 PMID:9233811
- prr1 (stress-responsive DNA-binding transcription factor Prr1): part of, IPI with pap1 (existence overlaps cellular response to oxidative stress) PMID:22344694
- res2 (MBF transcription factor complex subunit Res2): part of, IEA
- ste11 (DNA-binding transcription factor Ste11): part of, IPI with mat1-Mc PMID:9233811

Further genes annotated to more specific terms (57):
- med31 (mediator complex subunit Med31)
- taf9 (SAGA complex/transcription factor TFIID complex subunit Taf9)
- med8 (RNA polymerase II mediator complex subunit Med8)
- srb4 (mediator complex subunit Med17)
- mcs2 (transcription factor TFIIH complex cyclin Mcs2)
- rep2 (transcriptional activator MBF subunit Rep2)
- nrm1 (protein nrm1)
- taf3 (transcription factor TFIID complex subunit Taf3)
- res1 (MBF transcription factor complex subunit Res1)
- taf11 (transcription factor TFIID complex subunit Taf11)
- taf5 (transcription initiation factor TFIID subunit 5)
- med7 (mediator complex subunit Med7)
- yox1 (MBF complex corepressor Yox1)
- med18 (mediator complex subunit Med18)
- fkh2 (DNA-binding forkhead transcription factor Fkh2)
- pmh1 (transcription factor TFIIK complex ubiquitin-protein ligase E3 subunit, Pmh1)
- php4 (CCAAT-binding factor complex repressor Php4)
- ptr8 (transcription factor TFIIH complex ERCC-3 subunit Ptr8)
- php2 (CCAAT-binding factor complex subunit Php2)
- tfb6 (transcription factor TFIIH complex subunit Tfb6)
- tfa1 (transcription factor TFIIE subunit Tfa1)
- toa1 (transcription factor TFIIA complex large subunit Toa1)
- ssl1 (transcription factor TFIIH complex subunit Ssl1)
- php5 (CCAAT-binding factor complex histone fold subunit Php5)
- taf12 (SAGA complex/transcription factor TFIID complex subunit A Taf12)
- tfb4 (transcription factor TFIIH complex subunit Tfb4)
- tfg2 (transcription factor TFIIF complex beta subunit Tfg2)
- php3 (CCAAT-binding factor complex subunit Php3)
- tbp1 (TATA-binding protein)
- med20 (mediator complex subunit Med20)
- pcr1 (DNA-binding transcription factor Pcr1)
- pmc4 (mediator complex subunit Med4)
- mcs6 (transcription factor TFIIH associated cyclin-dependent protein kinase Mcs6)
- tfg1 (transcription factor TFIIF complex alpha subunit Tfg1)
- taf13 (transcription factor TFIID complex subunit Taf13)
- taf6 (TATA-binding protein-associated factor TAF6)
- taf10 (SAGA complex/transcription factor TFIID complex subunit Taf10)
- tfb1 (transcription factor TFIIH complex subunit Tfb1)
- mbx1 (DNA-binding transcription factor, MADS-box Mbx1)
- taf2 (TATA-binding protein-associated factor Taf2)
- tfa2 (transcription factor TFIIE subunit Tfa2)
- atf1 (Atf-CREB family transcription factor Atf1)
- taf4 (transcription factor TFIID complex subunit Taf4)
- taf7 (transcription factor TFIID complex subunit Taf7)
- taf8 (transcription factor TFIID complex subunit 8)
- rad15 (transcription factor TFIIH complex subunit Rad15)
- rox3 (mediator complex subunit Med19)
- taf51 (transcription initiation factor TFIID subunit taf73)
- tfb5 (transcription factor TFIIH complex subunit Tfb5)
- tfb2 (transcription factor TFIIH complex subunit Tfb2)
- toa2 (transcription factor TFIIA complex small subunit toa2)
- taf1 (histone acetyltransferase Taf1)
- med14 (mediator complex subunit Med14)
- tfg3 (TFIID, TFIIF, Ino80, SWI/SNF, and NuA4 complex YEATS family subunit Tfg3)
- mat1-Mi (M-specific transcription factor Mi)
- med6 (mediator complex subunit Med6)
- sep1 (DNA-binding forkhead transcription factor Sep1)

GO term: RNA polymerase II transcription regulator complex
A transcription factor complex that acts at a regulatory region of a gene transcribed by RNA polymerase II.
Identifier: GO:0090575
Parent terms: is a transcription regulator complex; is a nuclear protein-containing complex
Child terms with annotated genes: transcription factor TFIIH core complex (7); transcription factor TFIID complex (17); transcription factor TFIIA complex (2); transcription factor TFIIE complex (2); transcription factor TFIIF complex (3); transcription factor TFIIH holo complex (11); CCAAT-binding factor complex (4); MBF transcription complex (6); transcription factor AP-1 complex (2); Pi Mi complex (1); core mediator complex (10); transcription factor TFIIK complex (3); M/G1 phase-specific MADS box-forkhead transcription factor complex (3)
